# somite 15

Organism: Danio rerio
Source: ZFIN single-gene phenotypes, by affected structure or process
Aspect: zebrafish anatomy

Undifferentiated mesodermal component of early trunk segment 15 or metamere, derived from paraxial mesoderm; forms the myotome, sclerotome and perhaps dermatome.

Genes whose perturbation gives this phenotype (4):
- chrd (chordin): (dorso-medial margin fused with somite 15 dorso-medial margin) chrd<tt250/tt250> ZDB-PUB-970210-8; (increased size) chrd<tt250/tt250> ZDB-PUB-970210-8; (dorso-medial margin fused with somite 15 dorso-medial margin) chrd<tm84/tm84> ZDB-PUB-970210-8; 1 more
- her7 (hairy and enhancer of split related-7): (somite border amorphous) her7<hu2526/hu2526> ZDB-PUB-120702-50
- supt6h (SPT6 homolog, histone chaperone and transcription elongation factor): (aplastic) supt6h<sbu2/sbu2> ZDB-PUB-070629-6
- ttn.1 (titin, tandem duplicate 1): (myosin filament disorganized) ttn.1<xu071a/xu071a> ZDB-PUB-161113-4

Identifier: ZFA:0000852
Parent terms: is a somite
